carbon-nitrogen ligase activity, with glutamine as amido-N-donor
Homo sapiens, Gene Ontology annotations

Catalysis of the transfer of the amide nitrogen of glutamine to a substrate. Usually composed of two subunits or domains, one that first hydrolyzes glutamine, and then transfers the resulting ammonia to the second subunit (or domain), where it acts as a source of nitrogen.

Identifier: GO:0016884
Parent terms: is a ligase activity, forming carbon-nitrogen bonds
Child terms with annotated genes: GMP synthase (glutamine-hydrolyzing) activity (1); NAD+ synthase (glutamine-hydrolyzing) activity (1); asparagine synthase (glutamine-hydrolyzing) activity (1); carbamoyl-phosphate synthase (glutamine-hydrolyzing) activity (2); phosphoribosylformylglycinamidine synthase activity (1); glutaminyl-tRNA synthase (glutamine-hydrolyzing) activity (2)
Aspect: molecular function
Evidence codes: IEA electronic annotation

Genes annotated directly (1):
- GATB (glutamyl-tRNA amidotransferase subunit B): enables, IEA

Further genes annotated to more specific terms (7):
ASNS CAD CPS1 GMPS NADSYN1 PFAS QRSL1
